# Su_H_

Organism: Drosophila melanogaster
Source: ChIP-Atlas target genes
Method: ChIP-seq peaks within 1 kb of the transcription start site, averaged over public experiments; at most 1,000 genes are listed

Genes ranked by mean peak score (1000):
ORY, shot, CG12290, Hsp70Ba, elB, ush, betaTub97EF, Nost, noc, lola, CG31522, ptc, ps, CG43711, tal-AA, tal-3A, tal-2A, tal-1A, cpo, sob, ttk, scyl, tkv, Pde8, Rgl,
mura, jbug, disco, brk, apt, tio, osa, Ten-m, fng, Glyp, E(spl)mgamma-HLH, trbl, Mob2, Psc, fz, sd, Tlk, Tet, CG1806, Rac2, Ssdp, CG7985, lbe, jvl, Mrp4,
bi, CG13506, Ptp36E, IP3K1, mam, Larp4B, GstE12, skd, Octalpha2R, smp-30, Pgk, Bacc, SteXh:CG42398, cnc, tsh, comm, E(spl)mbeta-HLH, Ocho, tei, kay, Hr3, Hsp70Bbb, nub, CG9932, tna,
pum, RnpS1, shep, Hsp70Bc, MYPT-75D, grn, dome, Ubqn, Hsp70Bb, inv, btd, Jupiter, ap, tara, stv, Fmr1, gish, 18w, CG46321, Cyt-c-d, CG31808, CG30089, rpr, wrd, Muc30E,
CG11629, Ugt302C1, tai, lace, bun, Rho1, Ptx1, MFS10, sbb, moody, sm, pnt, ftz-f1, Trl, Su(z)2, mts, Rack1, CG5001, Ppcs, tutl, px, RhoGAP18B, H15, E23, CG13917,
trx, yuri, fs(1)h, CG43051, E(spl)m4-BFM, mirr, Gyc76C, CG42637, Gdap2, gce, Atg1, tmod, tacc, mys, fz2, Ten-a, scb, RanBPM, Imp, RpL18A, MESR4, Nt5b, unc-4, CG12730, Src64B,
HDAC1, slo, Trf2, Pdk1, E(spl)m2-BFM, sesB, jim, Hr39, Gpdh1, Act5C, CG1146, tup, l(3)neo38, salm, CG6424, CG46315, sog, bark, CG4733, D, dachs, rhea, tou, Socs36E, Pino, Pax,
CG13085, Alp12, trn, NFAT, Pcyt1, Atpalpha, InR, CG32486, Mct1, CG14053, omd, flfl, disco-r, by, SK, Rtnl1, lawc, PRL-1, brat, whd, Hr38, Ric, Gadd45, Asph, 14-3-3zeta,
cic, bnl, oc, Dr, eIF4E1, dve, wit, elav, CG1142, shn, caup, RhoL, Zasp52, comm2, mid, sqz, mtd, His2B:CG33868, CG31626, HmgD, spri, pnr, CG32313, ro, T48,
msi, caps, CG46309, His4:CG33909, His4:CG33905, His4:CG33903, His4:CG33901, His4:CG33889, His4:CG33887, His4:CG33885, His4:CG33883, His4:CG31611, His3:CG33866, His3:CG33863, His3:CG33860, His3:CG33857, His3:CG33854, His3:CG33851, His3:CG33848, His3:CG33845, His3:CG33842, His3:CG33839, His3:CG33836, His3:CG33833, His3:CG33815,
His3:CG33812, His3:CG33809, His3:CG33806, His3:CG33803, His3:CG31613, ckn, Pdp1, E(spl)m8-HLH, Ude, emc, larp, Tdg, Pur-alpha, erm, Prx6c, Alh, E(spl)m3-HLH, nrv1, pes, Plp, Or71a, Dscam1, Moe, CG42507, sgg,
His3:CG33830, His3:CG33827, His3:CG33824, His3:CG33821, His3:CG33818, CG17834, Dyro, corto, unc-5, mub, Vha16-1, Dll, Amun, Adk3, dpp, CG13252, CG31145, rib, hth, fray, for, Thor, CG31279, Tm1, trh,
pdm3, CG4259, esg, Eip75B, mld, beat-Ia, CG3097, lbl, Acsl, His2A:CG33865, His2A:CG33862, His2A:CG33850, His2A:CG33847, His2A:CG33844, His2A:CG33841, His2A:CG33838, His2A:CG33835, His2A:CG33832, CG11883, kuz, Kdm2, par-1, chic, Shrm, CrebA,
fus, Egfr, Ste12DOR, CG4496, CHES-1-like, Adss, toc, Treh, DopEcR, CG31140, Dsp1, CG9921, melt, His2B:CG33904, His2B:CG33898, His2B:CG33896, His2B:CG33894, His2B:CG33892, His2B:CG33890, Su(H), rdx, en, Bicra, CheB93b, Plc21C,
FER, ACC, CG13907, crp, MFS14, Reg-5, ctrip, so, Sfp26Ad, Hdc, sr, pico, raw, kibra, rt, olf413, Tob, Hers, trol, Tret1-1, Indy, CG2865, rdgA, CG43255, wapl,
Myc, Vti1b, Vha100-2, ct, EcR, Nadk1a, Ntan1, ktub, Inx3, HDAC6, CG9114, CG31729, CG31223, Awh, heix, CG17328, CG9171, CG8677, CG7029, CG6231, Hex-A, Cad86C, CG7465, hng3, mor,
Hel89B, E2f1, CG6465, Drat, Con, CG42673, CG14253, cg, Lpin, clu, aop, Cph, CycE, CG43798, abd-A, Axs, Akap200, Sin3A, Hr4, CG8414, gem, CG46319, Nup205, CG10660, Lim1,
Hsp70Ab, Hsp70Aa, rg, CG15465, GEFmeso, CG42697, zfh2, Vsx2, nej, Glut4EF, sima, dlg1, Rala, Oatp74D, psq, COX7AL2, Ptp99A, E(spl)m7-HLH, CG12768, dnc, CG3939, Mbs, Dfd, CG13895, pdm2,
CG18549, RpS28a, Mgat2, E5, Axn, SoxN, Hph, Sms, MED15, INPP5E, CG4297, Naprt, Mnt, Mcr, Bsg, CG12581, lilli, kis, Cka, Lk6, cana, bru2, wntD, mspo, SNF4Agamma,
L, CG5455, eIF1A, chrb, Vps39, Nuak, rtv, Dlic, CrebB, CG5953, S, vap, His2A:CG33808, CG5151, CG12698, Rab35, Or88a, CG12402, Ip6k, Dgk, aralar1, RpL7-like, JhI-21, CG34164, numb,
Rbp9, smid, SMSr, ltl, Inx2, CG3788, Rdh, CG6592, nebu, coro, IntS6, Rtel1, shakB, pk, CG12828, pxb, UbcE2H, PAN3, dco, CG4267, Mes2, neur, bab2, Akt, wnd,
Irk1, Chsy, btsz, lin-52, CG15771, ced-6, sgl, Traf4, Spred, wech, mRpL13, CG10602, upd2, opa, mthl5, AGO1, orion, htl, Grip, Fbxl7, srp, CadN, sna, PCB, sktl,
Pvf1, His2B:CG33910, His2B:CG33902, His2B:CG17949, Doc1, dbr, Poxm, CG42524, Prps, His2A:CG33829, His2A:CG33826, His2A:CG33823, His2A:CG33820, His2A:CG33817, His2A:CG33814, His2A:CG31618, CG9331, bchs, RanGAP, Hs2st, magu, CG14502, CG13124, ems, Cdc14,
vg, Elp6, Dic1, lolal, Abd-B, bol, rho, Scr, lin-28, CG10479, tey, mei-W68, drm, crol, Eip74EF, Lac, al, Rgk1, msn, Sema1a, CG43658, salr, puc, His2B:CG33908, His2B:CG33906,
His2B:CG33900, His2B:CG33888, His2B:CG33886, His2B:CG33884, His2B:CG33880, His2B:CG33878, His2B:CG33870, stwl, Pkn, CG44838, CG3919, hts, CG10365, CG43736, wg, dar1, mei-P26, gprs, emp, CG3829, Alk, vvl, Ppa, E(spl)malpha-BFM, ebd1,
Cpsf6, CG33144, knrl, nocte, CG2889, ogre, Fkbp14, CG46395, AGO2, mip40, Tab2, CG6163, CG42788, odd, CG32369, hwt, spoon, spi, CG9663, CG3277, fax, Dhit, CAP, ovo, Doc3,
CheA29a, Pp2B-14D, CG9760, CG10019, svp, Doc2, Arp2, sky, Tmhs, Dh44-R2, Aprt, wdb, gro, east, PIG-K, C15, miple2, kn, kdn, CG14223, stg, CG45544, CG10428, sdk, Blimp-1,
grh, CG7884, sas, CG6044, ago, CG1265, insc, cwo, egr, Gs1, upd1, l(3)05822, hid, REPTOR, His4:CG33899, His4:CG33897, His4:CG33895, His4:CG33893, His4:CG33891, Eip63E, Dlc90F, CG13631, Galt, ss, mRpL53,
CG34253, CG33155, sqd, spz, Toll-7, CG3638, imd, Dp1, simj, CG3036, sll, Hipk, Cypl, pros, jing, CG46385, eve, TfAP-2, Sirt1, DnaJ-H, Toll-6, Chc, His4:CG33869, ds, drongo,
PolrMT, fkh, CG17646, CG14339, CG6656, CG46310, CG31038, how, hbn, eyg, Drgx, l(1)G0469, Prp16, Mef2, klu, blot, Pez, Cpr, CG7841, CG2162, sns, ck, CalpA, sba, Tollo,
CHKov1, Der-1, eRF1, Muc26B, dx, RpL7A, cbt, Sesn, Pde6, CG46429, tapas, Cyp28d2, eya, His4:CG33881, His4:CG33879, His4:CG33877, CG46467, kra, ey, SecS, exex, His2B:CG33882, CG14434, zfh1, mew,
CG15742, Hml, mlt, Prp8, His2B:CG33876, His2B:CG33874, His2B:CG33872, Notum, Frl, CG5644, CG13484, brwl, Dbx, E(spl)m5-HLH, Uba1, Polr1D, His2A:CG33859, His2A:CG33856, His2A:CG33853, kek5, danr, CG6333, Mekk1, His4:CG33875, His4:CG33873,
His4:CG33871, ASPP, mahe, Reph, Mhcl, mab-21, ec, bru3, bowl, Tsp42Ef, Dad, CG8861, CG32638, CG31523, CG15717, GstD1, Hip14, PolD1, CheB38c, gcm, Ugt316A1, TM4SF, Sfxn2, CtBP, CG43693,
Fen1, Dek, CG14990, vib, croc, Xrp1, raskol, Su(Tpl), dikar, CG3164, BobA, hh, sprt, insb, Hsp22, CG4456, Orai, nvy, lab, Lrch, CLIP-190, zld, CG31635, Itgbn, CG3961,
wdp, hkb, Ubi-p63E, Optix, CG32795, Pka-R2, CG3349, aus, B4, foxo, HnRNP-K, Cbl, NTPase, Hacd1, kmr, Ref2, HmgZ, CG2915, CG10433, Sam-S, metro, Gsc, CG13228, CG13218, Glut1,
Spn43Aa, Hmgs, Poxn, CG11537, CG9547, fj, Sik3, Sdc, Sara, hry, Pits, KP78b, KP78a, CG9399, CG13894, sli, rau, ph-p, Rac1, Acat2, Bx, Hrb87F, B52, Cln7, Chpf,
CG45218, siz, dan, robo2, cher, RhoGAPp190, Fer2LCH, Fer1HCH, dally, Raf, HPS4, Vps33B, Fur1, CG6051, mRpL35, chn, Mitofilin, RyR, CG8034, mAChR-A, His4:CG33907, CG43102, CG6225, Galphao, CG12895,
Pfrx, Pcif1, aos, Prx6b, CG11825, Six4, B-H1, mars, drk, Rh5, Fatp3, Dmtn, Cdep, E(spl)m6-BFM, pigs, Lmx1a, dsx, CG2962, CG18766, Best1, dock, CG3862, not, NKAIN, tll,
dpr2, CG6867, CG43116, CG9743, cv-c, ara, Sgs1, wun, Gbs-76A, CG46306, CG33474, CG15211, CG13004, CG14478, dac, Ndae1, CG34007, Mvl, Tmem214, CG11791, unpg, sad, mgl, dnt, Usp15-31,
Jon99Cii, CG6006, scrt, peb, slp1, dpn, arm, alpha-Man-Ia, Ptr, CG14448, CG12896, Act79B, Ace, ham, dl, eIF3k, CG10543, Kank, Pp1-Y1, CG2991, Smurf, Hsp110, CG30105, CG10098
